Disease: nuclear type mitochondrial complex I deficiency 1
Species: Homo sapiens
Database: Alliance of Genome Resources disease annotations
Description: A nuclear type mitochondrial complex I deficiency that has material basis in homozygous or compound heterozygous mutation in the NDUFS4 gene on chromosome 5q11.2.
Identifier: DOID:0112074
Synonyms: MC1DN1
Parent terms: is a autosomal recessive disease; is a nuclear type mitochondrial complex I deficiency
Evidence codes: IAGP association of genotype and phenotype

Associated genes (1):
- NDUFS4 (NADH:ubiquinone oxidoreductase subunit S4): implicated, IAGP
